regulation of plant-type hypersensitive response
Arabidopsis thaliana, Gene Ontology annotations

Any endogenous process that modulates the frequency, rate or extent of the plant hypersensitive response.

Identifier: GO:0010363
Synonyms: regulation of HR; regulation of HR-PCD; regulation of plant hypersensitive response
Parent terms: is a regulation of programmed cell death; is a regulation of innate immune response; is a regulation of cellular response to stress
Regulates: regulates plant-type hypersensitive response
Child terms with annotated genes: negative regulation of plant-type hypersensitive response (10); positive regulation of plant-type hypersensitive response (13)
Aspect: biological process
Evidence codes: IBA biological aspect of ancestor; IMP mutant phenotype

Genes annotated directly (6):
- ACD2 (accelerated cell death 2 (ACD2)): acts upstream of or within, IMP PMID:8187175
- AT4G22305 (alpha/beta-Hydrolases superfamily protein): acts upstream of or within, IMP PMID:17293566 | involved in, IBA
- EFS (histone-lysine N-methyltransferase): acts upstream of or within, IMP PMID:20949080
- LOL1 (lsd one like 1): involved in, IBA
- PBA1 (N-terminal nucleophile aminohydrolases (Ntn hydrolases) superfamily protein): acts upstream of or within, IMP PMID:19833761
- SOBER1 (carboxylesterase): involved in, IBA

Further genes annotated to more specific terms (22):
- AT1G47370 (Toll-Interleukin-Resistance (TIR) domain family protein)
- AT1G64300 (Protein kinase family protein)
- AT1G64460 (phosphatidylinositol 4-kinase gamma-like protein)
- AT1G67950 (RNA-binding (RRM/RBD/RNP motifs) family protein)
- AT1G72840 (Disease resistance protein (TIR-NBS-LRR class))
- AT1G72860 (Disease resistance protein (TIR-NBS-LRR class) family)
- AT1G72890 (Disease resistance protein (TIR-NBS class))
- AT1G72940 (Toll-Interleukin-Resistance (TIR) domain-containing protein)
- AT4G17720 (RNA-binding (RRM/RBD/RNP motifs) family protein)
- BPA1 (binding partner of acd11 1)
- CPSF30 (cleavage and polyadenylation specificity factor 30)
- CRT1 (compromized recognition of TCV 1)
- FZL (FZO-like protein)
- GILP (GSH-induced LITAF domain protein)
- GRL (transcription activator)
- MKP2 (MAPK phosphatase 2)
- PBS3 (Auxin-responsive GH3 family protein)
- RIN13 (RPM1 interacting protein 13)
- RIN2 (RPM1 interacting protein 2)
- RIN3 (RPM1 interacting protein 3)
- RIN4 (RPM1 interacting protein 4)
- XLG2 (extra-large GTP-binding protein 2)
